Set: regulation of glycogen metabolic process
Species: Homo sapiens
Database: Harmonizome dataset GO Biological Process Annotations 2025
Description: Any process that modulates the frequency, rate or extent of the chemical reactions and pathways involving glycogen. (Gene Ontology, GO_0070873)
Link: http://amigo.geneontology.org/amigo/term/GO:0070873
Set type: biological process
Association: gene-biological process associations from curated gene annotations
Measurement: association by literature curation

Genes (12):
AKT1 GCGR INPP5K KHK PPP1R3A PPP1R3B PPP1R3C PPP1R3D PPP1R3E PPP1R3F PPP1R3G RUBCNL
